Organism: Canis lupus familiaris
Source: Gene Ontology annotations
Aspect: cellular component
Evidence codes: IBA biological aspect of ancestor; IEA electronic annotation

Genes annotated directly (4):
- BRIP1 (BRCA1 interacting helicase 1): is active in, IEA
- HMCES (5-hydroxymethylcytosine binding, ES cell specific): is active in, IBA; IEA
- MUS81 (MUS81 structure-specific endonuclease subunit): is active in, IEA
- RECQL5 (RecQ like helicase 5): is active in, IEA

Genes annotated directly: is active in, IBA | located in, IEA (7):
POLH TEX264 RADX XRCC2 RAD51B RAD51C XRCC3

Genes annotated directly: located in, IEA (12):
DMAP1 DNMT1 DONSON H2AX MRE11 PCNA RAD18 RAD51D TP53BP1 UBE2B UHRF1 WRN

Further genes annotated to more specific terms (36):
ETAA1 BAZ1B RFC4 SMARCAD1 XPA CDC5L ZRANB3 POLA1 TIPIN HLTF TONSL TIMELESS RFC2 RPA3 WDHD1 REV1 RFC1 SMARCAL1 A0A8I3PSC0 MMS22L PLRG1 POLD4 HELB PRIM1 POLD2
A0A8I3NBB6 BCAS2 RFC3 POLD3 TREX1 TWNK PRIM2 PARP1 RPA2 POLA2 RFC5

GO term: replication fork
The Y-shaped region of a replicating DNA molecule, resulting from the separation of the DNA strands and in which the synthesis of new strands takes place. Also includes associated protein complexes.
Identifier: GO:0005657
Parent terms: is a cellular anatomical structure; part of chromosome
Child terms with annotated genes: DNA replication factor C complex (5); replisome (20); nuclear replication fork (35)
